Organism: Drosophila melanogaster
Source: Gene Ontology annotations
Aspect: biological process
Evidence codes: IBA biological aspect of ancestor; IDA direct assay; IMP mutant phenotype

Genes annotated directly (2):
- chk (chaski): involved in, IDA PMID:29352169; IMP (occurs in glial cell) PMID:35177854; IBA
- Sln (Silnoon): involved in, IDA PMID:18838551; IMP (occurs in UBERON:0000540; part of import across plasma membrane) PMID:35177854; IBA

Genes annotated directly: involved in, IBA (12):
- Mct1 (Monocarboxylate transporter 1)
- CG14196 (uncharacterized protein)
- out (outsiders)
- CG13907 (uncharacterized protein)
- CG8389 (uncharacterized protein)
- hrm (hermes)
- CG14195 (uncharacterized protein)
- CG8051 (uncharacterized protein)
- CG8468 (uncharacterized protein)
- Targ (Tarag)
- CG8028 (uncharacterized protein)
- CG8034 (uncharacterized protein)

Further genes annotated to more specific terms (24):
- Indy-2 (I'm not dead yet 2)
- Indy (I'm not dead yet)
- GIIIspla2 (Phospholipase A2 group III)
- colt (congested-like trachea)
- sPLA2 (secretory Phospholipase A2)
- Abcd1 (ATP binding cassette subfamily D member 1)
- CG14507 (uncharacterized protein)
- MFS9 (Major Facilitator Superfamily Transporter 9)
- fabp (fatty acid binding protein)
- CG30503 (uncharacterized protein)
- CG42237 (uncharacterized protein)
- GXIVsPLA2 (GXIVsPLA2)
- Fatp2
- CG9396 (uncharacterized protein)
- Abcd3 (ATP binding cassette subfamily D member 3)
- whd (withered)
- CG32832 (uncharacterized protein)
- CG3009 (uncharacterized protein)
- Mpc1 (Mitochondrial pyruvate carrier)
- CPT2 (Carnitine palmitoyltransferase 2)
- Fatp1
- CG9399 (uncharacterized protein)
- Prestin (prestin)
- Fatp3

GO term: monocarboxylic acid transport
The directed movement of monocarboxylic acids into, out of or within a cell, or between cells, by means of some agent such as a transporter or pore.
Identifier: GO:0015718
Parent terms: is a carboxylic acid transport
Child terms with annotated genes: acetate transport (1); pyruvate transport (7); formate transport (1); lactate transport (1); uronic acid transmembrane transport (1); fatty acid transport (17)
